# early-onset vitamin B6-dependent epilepsy 1

Organism: Homo sapiens
Source: Rat Genome Database disease ontology annotations
Evidence codes: IAGP association of genotype and phenotype

A pyridoxine-dependent epilepsy that has material basis in homozygous or compound heterozygous mutation in the PLPBP gene on chromosome 8p11.23.

Genes annotated directly (1):
- PLPBP (pyridoxal phosphate binding protein): IAGP from ClinVar; IAGP from OMIM; IAGP from ClinVar PMID:16199547; 2 more

Identifier: DOID:0080769
Synonyms: EPEO1; EPILEPSY, EARLY-ONSET, 1, VITAMIN B6-DEPENDENT; EPVB6D; PDE-PLPBP; PLPBP-RELATED CONDITION
Parent terms: is a pyridoxine-dependent epilepsy
